Gene list: TG(20:3n6/18:3(6Z,9Z,12Z)/22:4(7Z,10Z,13Z,16Z))
Species: Homo sapiens
Database: Harmonizome dataset HMDB Metabolites of Enzymes
Link: http://www.hmdb.ca/metabolites/HMDB53848
Set type: metabolite
Association: protein-metabolite associations by manual literature curation
Measurement: association by literature curation

Genes (34):
LIPG, CD36, MOGAT3, PNPLA4, MOGAT1, CPT1B, DGAT2, MTTP, PNLIPRP1, LIPC, CEL, PLB1, PNLIPRP2, MOGAT2, PNLIP, CETP, LPL, APOE, PNPLA3, CES1, DGAT1, SLC27A1, LIPA, APOB, P4HB,
LIPF, APOC3, CPT2, LIPE, MGLL, APOA5, APOA4, CPT1A, APOA1
